Gene list: PMC8477010-Table 2.XLSX-KO-MV-Supplementary Table 2 Lists Of Up- And Downregulated DEGs In Veh-K W Mem-K W KO-M V WT-M V Transcripts
Species: Homo sapiens
Database: Enrichr library Rummagene signatures
Study: PMC8477010
Set type: gene sets mined from supplementary tables of open-access papers
Resource: https://rummagene.com/

Labelled up (14):
- APAF1 (apoptotic peptidase activating factor 1)
- CMTM5 (CKLF like MARVEL transmembrane domain containing 5)
- COL9A3 (collagen type IX alpha 3 chain)
- FA2H (fatty acid 2-hydroxylase)
- LCN2 (lipocalin 2)
- MATN1 (matrilin 1)
- PADI2 (peptidyl arginine deiminase 2)
- PDE6H (phosphodiesterase 6H)
- PLTP (phospholipid transfer protein)
- RIMKLB (ribosomal modification protein rimK like family member B)
- SAT1 (spermidine/spermine N1-acetyltransferase 1)
- SRP54 (signal recognition particle 54)
- TMBIM1 (transmembrane BAX inhibitor motif containing 1)
- WNT10B (Wnt family member 10B)
